GO term: cytoplasmic side of Golgi membrane
Species: Saccharomyces cerevisiae S288C
Database: Gene Ontology annotations
Description: The leaflet of the Golgi membrane that faces the cytoplasm, including any protein embedded in, attached to, or peripherally associated with it.
Identifier: GO:0098548
Parent terms: is a cytoplasmic side of membrane; part of Golgi membrane
Aspect: cellular component
Evidence codes: IDA direct assay

Genes annotated directly (2):
- ALG13 (N-acetylglucosaminyldiphosphodolichol N-acetylglucosaminyltransferase catalytic subunit ALG13): located in, IDA PMID:16100110
- ALG14 (N-acetylglucosaminyldiphosphodolichol N-acetylglucosaminyltransferase anchoring subunit ALG14): located in, IDA PMID:16100110

Complexes and other annotated entities (1):
- UDP-N-acetylglucosamine transferase complex: located in, IDA PMID:16100110
